Organism: Homo sapiens
Source: DisGeNET, all sources
Class: Disease or Syndrome

Score 0.1 to 0.3 (2):
- CRYAB (crystallin alpha B)
- GJA8 (gap junction protein alpha 8)

Score below 0.1, mostly text-mined (164):
MIP, CRYAA, CRYBB2, GJA3, HSF4, CRYGD, PITX3, EPHA2, GALK1, FN1, MYH9, OCRL, TGFB1, AKR1B1, CRYBA1, CRYGS, G6PD, TGFB2, BFSP2, SLC4A4, BCL2, COL4A1, CRYGA, CYP27A1, DMPK,
DNM2, FOXE3, GABPA, GALT, GSTM1, INS, LAMA3, NFE2L2, ALDH18A1, TGFBI, TP53, VIM, WRN, PRDX6, KEAP1, EBP, SIPA1L3, ABHD12, OPA3, CLPB, TBC1D20, ACTB, AGER, APEH, APOE,
BFSP1, BLM, CAPN2, CASP1, CASR, CAT, CD81, CDKN2A, CNP, COL2A1, COL4A2, CPE, CRYBA4, CRYBB3, CRYGB, CRYGC, CRYM, CRYZ, CCN2, ACE, EFNA5, EGF, EGFR, STOM, EPHA1,
ERCC2, GCNT2, GH1, GJB2, GSPT1, HLA-B, HSF1, HSPA4, IFNG, IFNGR1, IGF1, IL1B, CXCL8, IDO1, INPP5B, KCNQ1, KLC1, KRT1, LOXL1, LSS, MT-CO1, MT-CO3, NHS, OPA1, SERPINE1,
PAX6, PCNA, PITX2, POLG, PSEN1, PTGS2, PTPN11, OPN1LW, REN, RPS6KB2, SLC5A2, SLC7A2, SOD1, SOD2, CAPN15, SORD, SPARC, CDKL5, TGM2, TPT1, UCHL1, CLRN1, XPC, ZAP70, HMGA2,
UBL4A, CHST1, ADAM9, GIT2, SEC23A, SPTLC1, TXNIP, PMVK, GJB6, KCNQ1OT1, DNMBP, TDRD7, INTS1, CPAMD8, HPGDS, MSRB1, IARS2, POLR3B, AGK, TRPV5, CFAP97, DMRTA1, FAR1, OPN4, MRGPRX3,
CHMP4B, SLCO6A1, SIX5, PCSK9, VSX2, GSTK1, MALAT1, TBPL2, MIR15A, MIR181A2, LINC01672, PSC, LOC102724652, PERCC1

Disease: Bilateral cataracts (disorder)
UMLS: C0521707
